Organism: Macaca mulatta
Source: Gene Ontology annotations
Aspect: molecular function
Evidence codes: IEA electronic annotation

Genes annotated directly (1):
- IL1RN (interleukin 1 receptor antagonist): enables, IEA

GO term: interleukin-1, type I receptor binding
Binding to a Type I interleukin-1 receptor.
Identifier: GO:0005150
Parent terms: is a interleukin-1 receptor binding
